GO term: tRNA transcription by RNA polymerase III
Species: Mus musculus
Database: Gene Ontology annotations
Description: The synthesis of transfer RNA (tRNA) from a DNA template by RNA polymerase III (Pol III), originating at a Pol III promoter.
Identifier: GO:0042797
Synonyms: tRNA transcription from Pol III promoter; tRNA transcription from RNA polymerase III promoter
Parent terms: is a transcription by RNA polymerase III; is a tRNA transcription
Aspect: biological process
Evidence codes: IBA biological aspect of ancestor; ISO sequence orthology

Genes annotated directly (1):
- Polr3a (polymerase (RNA) III (DNA directed) polypeptide A): involved in, ISO

Genes annotated directly: involved in, IBA (4):
- Polr2e (polymerase (RNA) II (DNA directed) polypeptide E)
- Polr2l (polymerase (RNA) II (DNA directed) polypeptide L)
- Polr3d (polymerase (RNA) III (DNA directed) polypeptide D)
- Polr2f (polymerase (RNA) II (DNA directed) polypeptide F)
